Organism: Schizosaccharomyces pombe
Source: PomBase single-locus phenotype annotations

Genes whose perturbation gives this phenotype (12):
- cbh1 (CENP-B protein 1): cbh1delta (deletion, Other) PMID:18354497
- cbh2 (CENP-B protein 2): cbh2delta (deletion, Other) PMID:18354497
- chp1 (heterochromatin (HP1) family chromodomain protein Chp1): chp1delta (deletion, cell growth assay) PMID:9722643
- dcr1 (dicer): dcr1delta (deletion, cell growth assay) PMID:19164572; dcr1delta (deletion, gel electrophoresis) PMID:35908934
- exo1 (exonuclease I Exo1): exo1delta (deletion, Other) PMID:18388861
- leo1 (RNA polymerase II-associated Paf1 complex protein Leo1): leo1delta (deletion, gel electrophoresis) PMID:35908934
- mcm5 (MCM DNA helicase complex subunit Mcm5): nda4-108 (amino_acid_mutation, Not assayed or wild type, Other) PMID:30759238
- paf1 (RNA polymerase II-associated Paf1 complex protein): paf1delta (deletion, gel electrophoresis) PMID:35908934
- pcr1 (DNA-binding transcription factor Pcr1): pcr1delta (deletion, gel electrophoresis) PMID:35908934
- pol4 (DNA polymerase X family): pol4delta (deletion, Other) PMID:16120966
- rlp1 (RecA family ATPase Rlp1): rlp1delta (deletion, cell growth assay) PMID:15336631
- set1 (histone H3-K4 methyltransferase Set1): set1delta (deletion, Other) PMID:12193658

Phenotype: normal mating type switching
A cellular process phenotype observed in the vegetative growth phase of the life cycle in which mating type switching is normal (i.e. indistinguishable from wild type).
Identifier: FYPO:0000472
Synonyms: normal mating type switching during vegetative growth
Parent terms: is a normal cellular process during vegetative growth
